Organism: Homo sapiens
Source: Enrichr library Tabula Sapiens
Set type: marker genes of a cell type
Resource: https://tabula-sapiens-portal.ds.czbiohub.org/

Genes (100):
B2M, BNIP3L, BTG1, C1QA, CCL20, CD163, CD63, CD74, CST3, CTSB, CTSL, CXCL8, EEF1A1, EIF1, FAU, FCER1G, FTH1, FTL, GAPDH, GLUL, GPX1, H3-3B, HLA-A, HLA-DPA1, HLA-DRA,
HLA-DRB1, HSP90AA1, HSPA1A, HSPA6, LAPTM5, LGALS1, MT-ATP6, MT-CO1, MT-CO2, MT-CO3, MT-CYB, MT-ND2, MT-ND3, MT-ND4, MT-ND5, MT2A, PLIN2, PTMA, RGS1, RNASE1, RPL11, RPL12, RPL13A, RPL15, RPL18,
RPL18A, RPL19, RPL21, RPL26, RPL28, RPL29, RPL3, RPL30, RPL32, RPL34, RPL37, RPL37A, RPL39, RPL41, RPL7A, RPL8, RPL9, RPLP1, RPLP2, RPS11, RPS13, RPS14, RPS15, RPS15A, RPS16,
RPS18, RPS19, RPS2, RPS23, RPS24, RPS27, RPS27A, RPS28, RPS3, RPS3A, RPS4X, RPS6, RPS8, RPS9, S100A6, SLC2A3, SOD2, SRGN, THBS1, TIMP1, TMSB10, TMSB4X, TPT1, UBA52, VIM

Gene list: Mammary-macrophage
